endosomal transport (GO:0016197)
Caenorhabditis elegans, WormEnrichr library GO Biological Process AutoRIF Predicted zscore

Set type: genes predicted for the term from their co-expression with genes already linked to it

Genes (200):
hum-1 sax-7 unc-34 tyra-3 npr-10 lin-59 unc-18 wnk-1 rin-1 rimb-1 M03C11.1 daf-2 max-1 plx-2 prhg-1 rpm-1 zfp-1 fmil-1 bris-1 mtm-3 B0198.3 gpcp-1 phac-1 dgk-4 gei-17
rgs-6 mrck-1 cpna-5 nhr-66 Y50D7A.8 F10E7.9 sma-9 unc-73 gpa-7 mfsd-6 T04C9.1 dip-2 pho-5 mig-39 T09A5.4 rpi-2 zyg-9 ida-1 ark-1 btbd-10 cls-3 frpr-19 lin-45 ptp-3 lin-36
adm-2 fzr-1 ikke-1 olrn-1 K10C3.4 clr-1 plx-1 twk-2 daf-5 ehs-1 pis-1 daf-19 vps-50 gogo-1 pde-3 cam-1 nrsn-1 hmp-2 ceh-24 mask-1 Y54G2A.26 F25F8.1 itsn-1 scrm-1 cyld-1
mig-38 ZK287.1 bug-1 sqv-5 trpp-9 rbf-1 pdzd-8 let-526 zag-1 F07C6.4 pde-2 pqn-20 ptc-1 cbd-1 magi-1 lst-4 M04F3.5 nca-2 pod-1 T28B11.1 M106.2 unc-14 C01F1.6 unc-16 chc-1
F28E10.1 zyg-11 B0511.12 lst-6 efr-3 M01B12.4 tsct-2 gldi-2 unc-71 unc-26 ing-3 osm-1 dkf-2 pac-1 fnip-2 unc-11 miz-1 K09F5.6 pcf-11 nhl-2 M02E1.1 ret-1 ceh-58 qui-1 jnk-1
cdka-1 F28C1.3 F56C9.10 sam-10 pkc-1 F53C11.5 rabx-5 maco-1 glc-3 sel-5 vab-1 Y43F8C.3 C03H5.6 wdfy-3 C32D5.10 sul-2 nsf-1 phkb-1 nhr-20 unc-2 R04E5.8 nlr-1 skn-1 spk-1 mbk-2
T23B12.6 par-3 kin-4 grk-1 mel-11 ZK688.5 nhr-6 npp-7 pup-2 csk-1 let-711 mapk-15 tol-1 snx-27 nrx-1 F41H10.3 unc-79 ZC266.1 puf-5 dagl-2 vps-32.1 syd-1 C29H12.6 cnk-1 gex-3
lat-1 trk-1 dyn-1 dhhc-8 mtm-6 nhr-71 F53C3.5 bath-40 tbc-8 slfl-5 egl-27 aex-3 jip-1 F54C8.6 rbc-2 Y73F8A.5 unc-40 efn-4 clk-2 daf-1 rskn-1 hpo-11 ipla-2 lip-1 unc-33
